Organism: Homo sapiens
Source: Harmonizome dataset GO Biological Process Annotations 2025
Set type: biological process
Association: gene-biological process associations from curated gene annotations
Measurement: association by literature curation

Genes (2):
- PAX2 (paired box 2)
- PAX8 (paired box 8)

Gene list: distal convoluted tubule development
The process whose specific outcome is the progression of the distal convoluted tubule over time, from its formation to the mature structure. The distal convoluted tubule is the first segment of the nephron lying just downstream from the loop of Henle, immediately after the macula densa. Among other functions, in humans it is responsible for the reabsorption of about 5% of filtered sodium via the thiazide-sensitive Na-Cl symporter. (Gene Ontology, GO_0072025)
Link: http://amigo.geneontology.org/amigo/term/GO:0072025
